Compound: aminooxyacetic acid
Species: Homo sapiens
Database: Probes & Drugs

Targets (6):
- CBS (cystathionine beta-synthase): inhibitor; biochemical pActivity 5.07
- THPO (thrombopoietin): biochemical pActivity 5.3
- PTPN11 (protein tyrosine phosphatase non-receptor type 11): biochemical pActivity 4.9
- CHRM1 (cholinergic receptor muscarinic 1): biochemical pActivity 5.65
- TSHR (thyroid stimulating hormone receptor): biochemical pActivity 4.5
- CTH (cystathionine gamma-lyase): inhibitor; biochemical pActivity 5.96
